agranulocytosis
Homo sapiens, Harmonizome dataset DISEASES Text-mining Gene-Disease Association Evidence Scores

Set type: disease
Association: gene-disease associations from automated text-mining of biomedical literature
Measurement: association by text-mining

Genes (464):
CSF3, CSF2, CSF3R, CDAN1, HAX1, TOP1, IL3, G6PC3, ELANE, CD34, SLC37A4, UGT1A1, GFI1, TAFAZZIN, ERBB2, UGT1A6, CD4, CD177, SBDS, MPO, C5AR1, EGFR, B3GAT1, KLK3, TYMS,
G6PC1, ITGAM, THPO, DPYD, IFNA1, ALB, JPT1, AP3B1, NKX6-2, CRP, VPS13B, USB1, TPMT, IFNA2, ALPG, ALPP, ALPL, WAS, FCGR3B, GOT1, CYP3A4, IL2, GOT2, ABCB1, TNF,
DLL1, TRIM37, CXCR4, CD33, TXNL1, LTF, IL6, IL11, CXCL8, IFNG, ITGAL, SLC35A2, CD40LG, NCAM1, ACKR5, IL1B, UGT1A7, CDH3, FCGR3A, NDUFS4, ASRGL1, CDA, KRAS, UGT1A9, ABCC2,
NRAS, MTOR, CD79A, PIGA, CD52, VPS45, CP, ERCC1, HRAS, MGP, PFN2, SLCO1B1, PPP4C, LEF1, EPO, HTR3A, FUT4, LCK, HCLS1, GART, DHFR, IL1A, AK2, TYMP, FLT3,
GFI1B, ERCC2, DCK, PIDD1, PLK1, UGT1A3, DCT, TPRG1L, UGT1A10, UGT1A8, CD19, UGT1A5, B2M, UGT1A4, EXOC6B, MLX, HLA-C, BOC, IGLV2-14, AURKB, CYP2C8, CD5, MMP8, DNAJA1, SRI,
JAGN1, XRCC3, CD7, FASLG, NAAA, LYZ, XRCC1, SLC28A1, GCNA, ESR1, F2, RGMA, NDUFS7, SIX3, MPL, PRTN3, GSTP1, CLTB, RAB27A, SYK, GUSB, ZC3H12D, SELL, JAK2, CYP2C9,
FTL, FTH1, SLC44A2, IKZF3, ITPA, ABCG2, KIF11, POMC, CXCL12, VEGFA, CAT, FCGR1A, STAT3, F3, TF, ZC3H18, C8orf34, SRRD, GSTM1, PGR, IL6R, ARL5C, SLCO1B3, OR2Y1, PLSCR4,
RAB3D, RRM1, OR4F29, CD22, CYGB, PPIG, MAEA, WEE1, DAND5, ZNF638, POLK, CARD9, FXYD5, CYP2C19, SLC29A1, LYST, CXCR2, SERPINB3, PCLAF, SEPTIN1, HDAC9, RARS1, ACE, ADA, CCL3,
ANKS1A, HRH2, PPP2R3B, REL, IL1RN, DNMT3B, IGLL5, SOD2, IFNA17, MASP2, BTC, IFNA21, DCTD, MTHFR, SLC37A2, KITLG, BKGD, GRHL1, TP53, CEBPE, TRAC, CYP1A2, EMC3, MTX3, ANXA5,
RER1, PLSCR3, BTK, CD38, HNF4A, SLC28A2, ITGB3, DECR1, IFNA7, ZMAT3, PAXBP1, ALK, TNFRSF1B, PLOD1, FCN1, IL2RA, SRGN, PNP, TFEC, IGLV2-8, STX8, DSC3, PRF1, MATK, GSTT1,
GSTT4, TOP2B, IL17RA, SLC37A3, OLA1, CAMP, POLR1C, IGLV3-10, C3, ANKRD11, PGRMC1, MYLIP, CFH, CYCS, GGT1, CYP2A6, POR, UMPS, GTPBP6, ABCC1, CTSG, RDH11, KNG1, AOX1, DCAF5,
CES1P1, CEACAM8, CD40, SRC, LLGL2, SLC37A1, LPO, TLR9, UNC13D, IGF1R, KLK7, FCGR2C, CD55, NKTR, PDZRN3, TBPL1, NBL1, LAMTOR2, KRT83, CYP2D7, BCL2, EP400, CR1, UHMK1, AKT1,
ZNF135, CPN1, RBM25, UGT2B7, CYP2D6, TCN2, NCAM2, SLC35B2, CD63, KIF16B, PHF20, TCN1, STAT5A, NOL3, GZMB, DLG2, ACP3, CREM, FBLIM1, IMPDH2, PSMA7, DKKL1, TFRC, DCXR, FCN3,
SH2D1A, MBL2, TAF12, MAPK10, HP, BRCA1, PC, BHLHE41, SLC5A7, MET, FCGR2A, HPR, DYNLT4, DNM2, SEPTIN8, TPH1, VAPA, BPI, FANCL, IFNB1, H3-7, OR10R2, XPR1, TRIM21, PEX10,
SPIC, H3-3A, H3-3B, GSTA1, SELP, FGF7, TUBB1, SEPTIN14, ATP12A, ATP4A, ARPC3, PLCB1, GCDH, CSF2RA, FN1, ICAM1, ACTG1, TDP1, VGF, GALNT14, PER1, OR10T2, ABCB10, LBP, PER3,
PDGFRA, C8B, FCN2, PIK3R4, FLT1, IGFBP3, CSN1S1, APOLD1, SLC5A5, NIN, HLA-DQB3, SEZ6L2, RECQL4, HLA-DQB1, KCNAB2, ACKR1, BLVRB, SEPTIN10, SERINC5, CUTA, SIGLEC9, ITGA2B, IGLV6-57, CNTN5, SLC75A1,
RUNX1, IL4, PLCB4, PTGS2, CHEK1, AOAH, MX2, ADA2, CLU, STAT1, CDC42, UROS, NLK, CISH, SLC17A5, CELA1, SETBP1, STAT5B, ARHGDIB, TCIRG1, SLC45A2, LYN, ARHGDIA, NAMPT, SERPINB1,
SOCS3, NR0B2, SUZ12, HCK, MAP2K3, CEBPB, FBXW7, GSK3B, IFNGR1, MEIS1, SULT2B1, BANF1, YWHAQ, PRKN, CSF1, BIRC5, EP300, RAC2, SLPI, ZBTB16, SIRT1, SELE, CXCL10, TNFSF13B, MYSM1,
SLC19A1, PPCS, GNG8, GGT2P, CHRFAM7A, CABIN1, TTC12, ATP2A2, CD59, IFNA5, PBX1, FANCB, ACSM2A, TNS3
